Organism: Danio rerio
Source: FishEnrichr library GO Biological Process 2018
Set type: genes annotated to a Gene Ontology biological process

Genes (23):
cobl, mical2b, pstpip1a, fmnl3, cobll1b, twf1b, pstpip2, ttc17, twf2b, cap1, gas7a, mical1, catip, diaph2, pstpip1b, wdr1, mical3a, twf2, mical3b, cobll1a, msrb2, cap2, msrb1a

Gene list: actin polymerization or depolymerization (GO:0008154)
